Methylmalonate Semialdehyde Dehydrogenase Deficiency
Rattus norvegicus, Rat Genome Database disease ontology annotations

Identifier: DOID:9006567
Synonyms: ALDH6A1-related condition; MMSDHD; MMSDH deficiency
Parent terms: is a purine-pyrimidine metabolic disorder; is a amino acid metabolic disorder
Evidence codes: ISO sequence orthology

Genes annotated directly (1):
- Aldh6a1 (aldehyde dehydrogenase 6 family, member A1): ISO from CTD; ISO from ClinVar; ISO from OMIM
